GO term: purine deoxyribonucleoside metabolic process
Species: Rattus norvegicus
Database: Gene Ontology annotations
Description: The chemical reactions and pathways involving any one of a family of organic molecules consisting of a purine base covalently bonded to a sugar deoxyribose (a deoxyribonucleoside).
Identifier: GO:0046122
Synonyms: purine deoxyribonucleoside metabolism
Parent terms: is a purine nucleoside metabolic process
Child terms with annotated genes: deoxyadenosine metabolic process (5); deoxyinosine metabolic process (4); purine deoxyribonucleoside catabolic process (6)
Aspect: biological process
Evidence codes: IEA electronic annotation; ISO sequence orthology

Genes annotated directly (1):
- Dguok (deoxyguanosine kinase): involved in, IEA; ISO

Further genes annotated to more specific terms (6):
Urad, Urah, Ada, Gda, Pnp, Xdh
